# GAMG

Organism: Homo sapiens
Source: Harmonizome dataset COSMIC Cell Line Gene CNV Profiles
Set type: cell line
Association: gene-cell line associations by copy number variation of gene across cell lines
Measurement: copy number variation by microarray

Human glioblastoma cell line. (BRENDA Tissue and Enzyme Source Ontology, BTO_0004860)

Low copy number (5):
- CREBZF (CREB/ATF bZIP transcription factor)
- TMEM126A (transmembrane protein 126A)
- ZNF737 (zinc finger protein 737)
- ZNF826P (zinc finger protein 826, pseudogene)
- FFAR3 (free fatty acid receptor 3)
